Gene list: KEGG_GAP_JUNCTION
Species: Homo sapiens
Database: MSigDB 2026.2.Hs, KEGG legacy pathways
Description: Gap junction. Gap junctions contain intercellular channels that allow direct communication between the cytosolic compartments of adjacent cells. Each gap junction channel is formed by docking of two 'hemichannels', each containing six connexins, contributed by each neighboring cell. These channels permit the direct transfer of small molecules including ions, amino acids, nucleotides, second messengers and other metabolites between adjacent cells. Gap junctional communication is essential for many physiological events, including embryonic development, electrical coupling, metabolic transport, apoptosis, and tissue homeostasis. Communication through Gap Junction is sensitive to a variety of stimuli, including changes in the level of intracellular Ca2+, pH, transjunctional applied voltage and phosphorylation/dephosphorylation processes. This figure represents the possible activation routes of different protein kinases involved in Cx43 and Cx36 phosphorylation.
Exact source: hsa04540

Members (90):
PRKACA MAP2K5 GNAQ TUBA3D PRKCG EGFR PRKG2 TUBB6 GUCY1B1 NRAS CDK1 PRKACB PDGFRA GRM1 GNAS LPAR1 GJD2 GRB2 TUBA1C TUBA3E PDGFRB ADCY2 TUBA4A ITPR2 TUBB1
ADCY8 MAPK3 TJP1 PLCB1 TUBB4B DRD2 TUBA3C PDGFC GUCY1A2 CSNK1D PLCB2 KRAS ADCY1 MAP2K1 PRKX ADCY3 ITPR1 MAPK1 PRKCB GUCY1A1 TUBB HRAS PDGFD PDGFA TUBB7P
MAP3K2 ADCY7 TUBA1A TUBB4A TUBB3 GRM5 TUBB8 PRKG1 TUBAL3 GNA11 GNAI1 TUBA1B ADRB1 SOS2 TUBA8 MAP2K2 SOS1 PRKACG PRKCA HTR2B ADCY4 SRC HTR2C ITPR3 RAF1
EGF DRD1 PLCB4 TUBB2B GNAI3 HTR2A GNAI2 TUBB2A ADCY9 GJA1 MAPK7 ADCY5 ADCY6 PLCB3 PDGFB
